Set: H3K4me3 cardiac muscle cell hg19
Species: Homo sapiens
Database: Enrichr library ENCODE Histone Modifications 2015
Set type: genes marked by a histone modification in a cell type, from ChIP-seq
Resource: http://genome.ucsc.edu/ENCODE/downloads.html

Genes (2087):
A1BG, AADAT, AAK1, AARD, ABCA3, ABCD1, ABCD2, ABCE1, ABCG4, ABHD1, ABHD12B, ABHD14A, ABHD14A-ACY1, ABHD6, ACAD11, ACBD6, ACBD7, ACIN1, ACOX1, ACP2, ACTC1, ACTL10, ACVR2B, ACY1, ADAM23,
ADAM5, ADAMTS14, ADAMTS15, ADAMTS19, ADAMTS2, ADAMTS5, ADAMTSL1, ADAMTSL3, ADAT3, ADCY9, ADGRA3, ADGRB2, ADGRF3, ADGRG6, ADGRV1, ADIPOR1, ADM2, ADO, ADORA2B, ADPRH, ADRA1B, ADRA1D, AFAP1L2, AFG1L, AGBL4,
AGFG1, AGK, AGL, AGO2, AGPAT1, AGPAT5, AHCY, AIF1L, AK4, AKAP11, AKAP13, AKAP8, ALDH16A1, ALDH1A3, ALDH5A1, ALDOC, ALKAL1, ALKBH5, ALKBH7, ALOX12, AMDHD1, AMER1, AMER2, AMIGO1, AMOT,
ANKDD1A, ANKEF1, ANKK1, ANKRD11, ANKRD20A1, ANKRD20A5P, ANKRD27, ANKRD42, ANKS1A, ANKS1B, ANOS1, ANTKMT, ANXA6, AOX1, AP1S3, AP4S1, AP5B1, APBB1, APBB3, APH1A, APOBEC3D, APOM, APP, AQP5, AR,
ARFGEF1, ARHGAP1, ARHGAP11A, ARHGAP11B, ARHGAP17, ARHGAP20, ARHGAP29, ARHGAP44, ARHGAP45, ARHGAP6, ARHGEF26-AS1, ARHGEF9, ARID1A, ARID2, ARIH2OS, ARL6, ARMC5, ARMCX5-GPRASP2, ARNT2, ARPC4, ARPC4-TTLL3, ARPP19, ARSG, ART5, AS3MT,
ASPHD1, ASPNAT, ASXL1, ASXL3, ATAD3A, ATAD3B, ATAD5, ATG12, ATG4D, ATOSA, ATP10D, ATP12A, ATP1B2, ATP23, ATP6AP2, ATP8B3, ATP9A, AUNIP, AURKB, AUTS2, B3GAT2, B4GALNT3, B4GALNT4, BACE2, BAIAP2,
BAK1, BANF1, BAZ1A, BCAP29, BCL10, BCR, BEAN1, BEND5, BHLHE41, BIRC3, BLOC1S6, BMP2, BMP4, BMPR2, BMS1, BOD1L1, BOK, BPTF, BRD3, BRME1, BRSK1, BRWD1, BRWD3, BTAF1, BTBD3,
BTBD9, BTD, BYSL, C11orf91, C12orf56, C14orf39, C14orf93, C17orf107, C17orf75, C1orf122, C1orf35, C1orf53, C1orf54, C1orf74, C1QTNF6, C1RL-AS1, C20orf96, C2orf72, C3, C3orf38, C3orf80, C5orf24, C5orf63, C6orf147, CA12,
CA13, CA2, CA5B, CABCOCO1, CACNB4, CACYBP, CADPS2, CALCRL, CALM2, CAMSAP1, CAPN1, CAPN15, CAPRIN2, CARD10, CARD8-AS1, CARINH, CASP8, CASP9, CATSPER2P1, CATSPERE, CBLL1, CC2D2A, CC2D2B, CCDC102B, CCDC110,
CCDC122, CCDC134, CCDC142, CCDC152, CCDC174, CCDC180, CCDC184, CCDC22, CCDC28A, CCDC3, CCDC61, CCDC63, CCDC74A, CCDC77, CCDC81, CCDC85B, CCDC90B, CCNJ, CCSAP, CCZ1B, CD164, CD24, CD274, CDC123, CDC14A,
CDC14B, CDC20B, CDC25A, CDC42EP3, CDC6, CDCA2, CDH19, CDH2, CDH23, CDH9, CDK11A, CDK11B, CDK13, CDK20, CDK2AP1, CDK2AP2, CDK6, CDKL3, CDKN2B-AS1, CDON, CDYL2, CECR2, CENPO, CENPP, CENPT,
CEP170, CEP250, CEP41, CEP44, CERS2, CERS5, CERT1, CFAP100, CFAP144, CFAP20DC, CFAP53, CFL2, CGGBP1, CGREF1, CHAF1B, CHCHD10, CHCHD6, CHD3, CHD9, CHLSN, CHMP4A, CHMP4C, CHN1, CHORDC1, CHRDL2,
CHRNA5, CHST11, CHST6, CHSY1, CHSY3, CIART, CIBAR1-DT, CIC, CIDECP1, CIMIP2C, CIMIP6, CITED1, CITED4, CLEC2B, CLHC1, CLN3, CLN5, CLOCK, CLPB, CLPSL2, CLPX, CLTC, CLUH, CLUL1, CLVS2,
CLXN, CMPK2, CMTM6, CMTM7, CNKSR2, CNN2, CNNM2, CNOT2, CNOT9, CNPY2, CNPY3, CNTN5, CNTNAP2, CNTNAP3B, COA4, COBL, COCH, COL11A1, COL1A2, COL23A1, COL25A1, COL5A3, COL6A4P1, COL7A1, COL8A1,
COLEC11, COMMD10, COMTD1, COPA, COPS8, COQ3, COQ6, COQ8B, CORO1A, CORO1B, CORO7, CORO7-PAM16, COX10, COX15, COXFA4L2, COXFA4L3, CPE, CPEB1, CPEB2, CPED1, CPNE4, CPOX, CPSF3, CPT1C, CPT2,
CR1L, CRAMP1, CREB3L1, CRELD1, CROCC, CRTAP, CRY1, CRYZ, CSAD, CSRP1, CSRP2, CSTA, CT62, CTBP1-DT, CTBP2, CTC1, CTDNEP1, CTDSP1, CTDSP2, CTDSPL2, CTNNA1, CTPS2, CTSA, CTSF, CTU1,
CUL1, CX3CL1, CXCL14, CXCL2, CXCL3, CXCR4, CXXC1, CXXC4, CYB5D1, CYB5R5, CYFIP1, CYLD, CYP39A1, CYP46A1, CYP51A1, CYRIB, CYTL1, DACT2, DAGLA, DAPK1, DAPK3, DCBLD1, DCC, DCPS, DDHD2,
DDX1, DDX25, DDX3X, DDX5, DECR1, DEDD2, DGCR8, DHDH, DHFR2, DHRS4L1, DHX57, DIAPH2, DIPK2A, DIRC3, DIS3, DIS3L, DIS3L2, DISP3, DKFZP434A062, DKK1, DLG1, DLG4, DLGAP1, DLX2, DMRTA2,
DMXL2, DNAAF19, DNAH10, DNAH11, DNAH3, DNAH8, DNAI1, DNAJB12, DNAJC4, DNAJC5, DNAJC6, DNAJC7, DNAL1, DNER, DNHD1, DNMT3B, DOCK1, DOCK2, DOCK8, DOK7, DOLPP1, DORIP1, DPF2, DPH6, DPP3,
DPY19L2P2, DPY19L2P4, DPY19L3, DPYSL2, DPYSL3, DRAM1, DRC1, DRC11, DSE, DSG2, DSP, DTX4, DUSP15, DUSP2, DVL3, DXO, DYDC2, DYNC1I1, DYNC2I2, DYRK1A, DZIP1L, E2F6, E2F8, EBF1, EBF3,
ECI1, ECRG4, EDN1, EEPD1, EFCAB10, EFCAB7, EFHD1, EFNA4, EFNA5, EFNB2, EFS, EGLN3, EIF1AX, EIF2S3, EIF3L, EIF4E1B, EIF5A, ELAPOR1, ELF4, ELFN2, ELL3, ELMOD1, ELOVL3, ELOVL6, ELP1,
ELP6, EMILIN2, EML5, EML6, EMP3, ENDOG, ENKD1, ENO4, ENOSF1, ENPEP, ENPP2, EOGT, EP300, EPB41L3, EPB41L4A-AS1, EPC2, EPHB2, EPHB3, EPM2A, EPN2, ERAP1, ERBB3, ERC2, ERCC1, ERCC5,
ERCC8, ESPL1, EVC, EXOSC8, F10, F11R, FAABTP, FABP5, FABP5P3, FAHD2B, FAM117B, FAM120A2P, FAM124B, FAM133A, FAM151B, FAM161B, FAM171A1, FAM174A, FAM174B, FAM185A, FAM219B, FAM241B, FAM47E-STBD1, FAM86DP, FAM91A1,
FANCF, FASTKD2, FAXC, FBN2, FBRSL1, FBXL13, FBXL15, FBXL19, FBXL7, FBXL8, FBXO11, FBXO25, FBXO45, FBXO47, FBXW11, FBXW7, FBXW8, FDX1, FDXACB1, FEM1A, FER1L5, FFAR4, FGF13, FGF2, FGFR4,
FGFRL1, FHIP1A, FHIP2B, FIBCD1, FILIP1, FIS1, FJX1, FKBP8, FLII, FLJ35024, FLJ35946, FLT3LG, FMC1, FMNL1, FMNL2, FMO4, FOXA1, FOXO4, FOXP1, FREM2, FRMD5, FRMPD1, FRMPD4, FRRS1L, FRY,
FSD1L, FST, FSTL3, FTSJ3, FUNDC2, FUT2BP, FXR1, FXYD1, FYTTD1, FZD2, FZD8, GABPB2, GABRA2, GADD45G, GADL1, GALNT12, GALNT3, GALNT5, GALNT6, GALNTL6, GARIN5A, GARS1, GBA2, GBP1P1, GCSH,
GDPD5, GEMIN8P4, GEN1, GGTA1P, GJA3, GJA4, GLB1L, GLIDR, GLIPR1L1, GLT8D1, GLUD2, GLUL, GLYCTK, GNG5, GNG8, GNGT2, GNMT, GORASP1, GPAT3, GPATCH1, GPC4, GPHRB, GPN1, GPR107, GPR150,
GPR162, GPR173, GPR176, GPR19, GPR27, GPS1, GRIA2, GRID2, GRWD1, GSDMD, GSTM1, GSTM4, GSTM5, GSTO2, GSTP1, GTF2A1, GTF2F1, GTF3C2, GTF3C6, GTPBP3, GUCY1A2, GULP1, GYG1, H1-10, H1-10-AS1,
H2AC13, H2AC14, H2AC20, H2AC21, H2AC4, H2AC7, H2BC12, H2BC14, H2BC15, H2BC18, H2BC26, H2BC6, H2BP1, H3C11, H3C13, H3C2, H3C3, H3C4, H3C6, H3C8, H4C1, H4C2, H4C3, H4C9, HAP1,
HAPLN1, HAPLN3, HAPSTR1, HAR1B, HAS2, HCN3, HDAC4, HDGFL2, HDHD5-AS1, HERC1, HERC3, HERPUD1, HERPUD2, HEXA, HEXA-AS1, HEXD, HEXIM1, HIF3A, HIGD2A, HIP1R, HIPK1, HIPK3, HIRIP3, HLA-H, HMCN1,
HMGN4, HMSD, HNRNPUL2, HNRNPUL2-BSCL2, HOATZ, HOMER1, HOOK1, HPSE, HS3ST1, HS3ST3B1, HS6ST3, HSD11B2, HSD17B7, HSD17B7P2, HSD52, HSPA7, HSPB2, HSPB2-C11orf52, HTATSF1, HTR1E, HTR2A, HTR7, HTRA1, HTRA2, HTRA3,
HTT-AS, ICA1L, ID3, IDE, IDI1, IER5, IFIH1, IFIT2, IFT172, IFT25, IFT70A, IFT70B, IFT74, IFT80, IGDCC3, IGDCC4, IGF2R, IGFBPL1, IGSF3, IGSF9B, IL11RA, IL1RAPL1, IL6R, ILDR2, IMMT,
ING1, ING5, INGX, INKA2, INPP4A, INPP5E, INPP5J, INPPL1, INSYN2B, INTS15, INTS4P1, IQGAP2, IQSEC3, IRAK3, IRF2BP2, IRF8, IRS1, IRS2, IRX2-DT, IRX3, IRX5, ISL1, ISY1, ISY1-RAB43, ITGA1,
ITGA10, ITGA8, ITGAV, ITGB3BP, ITGB5, ITPA, ITPKC, ITPR2, IVD, JADE1, JADE2, JAG2, JAK3, JAM2, JARID2, JAZF1-AS1, JDP2, JHY, JOSD1, JOSD2, JPH1, JRK, JTB, KAT2B, KAT6A,
KAT6B, KBTBD11, KBTBD3, KCMF1, KCNAB2, KCND1, KCNE5, KCNF1, KCNIP4, KCNJ12, KCNMB2, KCNMB4, KCNN2, KCNS2, KCNT2, KCTD11, KCTD14, KCTD16, KCTD20, KCTD21, KDM4A, KDM5A, KHDRBS3, KIAA0319, KIAA0586,
KIAA1586, KIAA1614, KIF13B, KIF18B, KIF1B, KIF24, KIF9-AS1, KIRREL2, KLC4, KLF13, KLF16, KLF9, KLHL17, KLHL18, KLHL32, KMT2A, KPNA3, KRCC1, KRIT1, KRT18, KY, L3MBTL4, LACC1, LAGE3, LAMA3,
LAMB1, LAMTOR5, LAP3, LAPTM4A, LAPTM4B, LARP1B, LATS1, LDAH, LDB1, LDHC, LDHD, LENG1, LEPROTL1, LGALSL, LGR4, LHFPL1, LHFPL3, LIG3, LIMK2, LINC00028, LINC00240, LINC00336, LINC00471, LINC00526, LINC00574,
LINC00954, LINC01138, LINC01465, LINGO1, LIPG, LIPH, LIX1L, LMAN2, LMNB1, LOC100128252, LOC100128292, LOC100128338, LOC100128811, LOC100129250, LOC100129845, LOC100130275, LOC100130451, LOC100130950, LOC100131289, LOC100131434, LOC100132111, LOC100132352, LOC100133091, LOC100133315, LOC100133612,
LOC100134368, LOC100134713, LOC100268168, LOC100286793, LOC100287216, LOC100287944, LOC100288069, LOC100288432, LOC100289561, LOC100302401, LOC100499177, LOC100499484, LOC100505933, LOC100506012, LOC100506033, LOC100506394, LOC100506409, LOC100506428, LOC100506686, LOC100506746, LOC100506757, LOC100506930, LOC100507064, LOC100507401, LOC100507462,
LOC100507466, LOC100507557, LOC100507589, LOC100630918, LOC100630923, LOC139201, LOC152742, LOC153684, LOC154761, LOC158572, LOC202181, LOC220729, LOC220906, LOC283050, LOC283143, LOC284385, LOC284648, LOC284798, LOC285074, LOC285484, LOC286059, LOC286190, LOC338799, LOC339874, LOC340544,
LOC388588, LOC388906, LOC389247, LOC400643, LOC400752, LOC400891, LOC402160, LOC439949, LOC439994, LOC440434, LOC440700, LOC550643, LOC642361, LOC643037, LOC643733, LOC645513, LOC654433, LOC728084, LOC728392, LOC728554, LOC728613, LOC728743, LOC728819, LOC93622, LONRF3,
LOXL3, LPAR3, LPAR4, LPIN2, LPIN3, LRAT, LRBA, LRCH3, LRFN2, LRIG1, LRIG3, LRP3, LRRC45, LRRC56, LRRC71, LRTOMT, LSM5, LTBP1, LTBP3, LTK, LY6K, LY6S-AS1, LYPD5, LYRM4, LYSMD2,
MACF1, MADD, MAEA, MAGEL2, MAGI2, MAIP1, MAML1, MANEA, MANSC1, MAP1B, MAP1S, MAP2K7, MAP3K1, MAP3K10, MAP3K3, MAP3K6, MAP4, MAPK1, MAPK7, MAPKAPK5, MARCHF10, MARCHF4, MARCHF9, MARVELD1, MAST2,
MAT2A, MATCAP2, MB21D2, MBD3, MBD6, MBNL3, MCIDAS, MCMBP, MCOLN3, MDGA1, MDK, MEAF6, MED24, MEGF9, MEIG1, MEIS1, MESP2, METTL18, METTL5, MEX3A, MFSD1, MFSD2B, MFSD6, MGC16275, MGC2752,
MICAL1, MICOS13, MIDEAS, MIEN1, MIER2, MINDY3, MIR1248, MIR125B1, MIR1292, MIR1470, MIR199B, MIR21, MIR212, MIR2682, MIR30A, MIR30D, MIR3613, MIR3651, MIR3655, MIR3656, MIR3661, MIR3665, MIR3678, MIR3936HG, MIR4258,
MIR4449, MIR4453, MIR4469, MIR4492, MIR4521, MIR4638, MIR4645, MIR4683, MIR4707, MIR4754, MIR4783, MIR4787, MIR503, MIR574, MIR638, MIR648, MIR92B, MIR933, MIR935, MIR99B, MIRLET7E, MIRLET7I, MIS12, MIS18BP1, MIXL1,
MKI67, MKS1, MLLT1, MLST8, MMGT1, MN1, MOB2, MOCS2, MOGAT1, MPP2, MPZL3, MROH8, MRPL11, MRPL28, MRPL38, MRPL4, MRPL53, MRPS12, MRRF, MRTFA, MSANTD4, MT3, MTA3, MTARC2, MTCL3,
MTHFS, MTMR2, MTMR7, MTUS1, MVB12A, MXI1, MYB, MYC, MYD88, MYO1D, MYO5B, MYRIP, MZT2A, MZT2B, NAA16, NAA38, NAALAD2, NAGLU, NALCN, NALF1, NAP1L1, NAP1L4, NATD1, NAV1, NBPF1,
NCAPD2, NCKAP5, NCR3LG1, NDNF, NDP, NDUFA11, NDUFAF2, NECAB1, NECTIN3, NEK2, NEK8, NELFA, NEMP2, NEURL3, NFATC2, NFE2L2, NFE2L3, NFIA, NFKB1, NHLRC1, NHSL2, NICOL1, NIP7, NIPA1, NIPAL2,
NIPSNAP1, NIPSNAP3A, NKAIN1, NKAIN2, NKD2, NMB, NME3, NMU, NNMT, NOL4L, NONO, NOS1AP, NOTCH2NLA, NOVA1, NPAS3, NPC1, NPEPPS, NPHP1, NPHP3-AS1, NPL, NPM2, NPPC, NPR3, NPRL2, NPY2R,
NR0B1, NR2F6, NRG3, NRM, NRP2, NSMAF, NT5DC1, NTN3, NUDT15, NUDT19, NUDT4, NUDT4B, NUDT5, NUP153, NUP160, NUP42, NUP62CL, NUPR1, NUS1, NUTF2, NXPH2, NYAP1, OASL, OBSL1, OCEL1,
OGDHL, ORAI1, ORC4, OTUB2, OTULIN, OXCT1, P2RY1, P2RY2, P2RY6, P3H3, PABPC3, PACS2, PACSIN1, PADI2, PAGR1, PAIP1, PAK6-AS1, PALS2, PANK4, PANX1, PAPOLB, PAQR5, PARD3B, PARD6B, PARP3,
PATJ, PAXIP1, PBDC1, PBRM1, PBX4, PBXIP1, PCDH7, PCDHA3, PCDHA6, PCDHB18P, PCDHGA1, PCDHGA2, PCDHGA3, PCDHGA6, PCDHGA7, PCDHGA9, PCDHGB1, PCDHGB2, PCDHGB3, PCDHGB4, PCDHGB5, PCDHGB6, PCDHGB7, PCNX3, PCSK6,
PCYOX1, PDAP1, PDCD10, PDE1B, PDE7A, PDGFA, PDGFC, PDIA3, PDK1, PDXDC1, PDXDC2P, PDZD4, PEAK1, PEAK3, PEAR1, PEF1, PELO, PELP1, PES1, PEX11B, PEX13, PEX14, PF4, PFKFB2, PFKFB4,
PFKM, PFN4, PGAM1, PGAP3, PGBD1, PGGHG, PGM5P2, PHACTR4, PHAF1, PHF24, PHIP, PHKA1, PHKA2, PHKB, PHPT1, PHTF1, PI4K2A, PIAS4, PIEZO1, PIGB, PIGS, PIGT, PIGU, PIGV, PIGX,
PIK3AP1, PIK3CG, PIM3, PIP4K2B, PIP5KL1, PIR, PITPNC1, PKIA, PKIG, PLA2R1, PLAA, PLAC9, PLCB4, PLCD1, PLCD4, PLEKHA2, PLEKHB1, PLEKHB2, PLEKHG2, PLEKHH1, PLEKHO1, PLIN2, PLOD2, PLOD3, PLS3,
PLXNC1, PNMA8A, PNMT, PNPLA7, POC1A, POGK, POLA1, POLG, POLR1G, POLR2J, POLR2M, POLR3GL, PPFIBP2, PPP1R12A, PPP1R13L, PPP1R14A, PPP1R16B, PPP1R3G, PPP1R42, PPP1R9A, PPP1R9B, PPP2R5A, PPP3CC, PPP6R3, PRDM1,
PRDM10-DT, PRDM16, PRDM4, PREX2, PRICKLE3, PRICKLE4, PRKAR1B, PRKCA, PRKCE, PRKCI, PRKG1, PRNP, PROSER2, PRPF40B, PRPSAP1, PRR14, PRR18, PRR5, PRRG4, PRRT1, PRRT4, PRSS23, PRSS35, PSCA, PSD2,
PSMA1, PSMA8, PSMB2, PSMB5, PSMD13, PSMD14, PSMD6, PSMD8, PTBP2, PTMA, PTOV1, PTP4A1, PTPMT1, PTPN11, PTPN12, PTPN21, PTPN22, PTPN6, PTPRJ, PYGO1, PYGO2, QDPR, QKI, QPCTL, QTMAN,
RAB12, RAB13, RAB19, RAB21, RAB27B, RAB40C, RAB43, RABEP2, RABL2A, RABL2B, RAD17, RAD21L1, RAET1G, RAET1K, RAI1, RALGAPA1, RALGAPB, RANBP1, RAP2A, RASA2, RASA4, RASL10B, RASL11B, RASSF5, RAVER2,
RBCK1, RBKS, RBM12B, RBM27, RBM4B, RBMS3, RCAN1, RCOR2, REL-DT, RELN, REM1, RFC4, RFTN2, RFX7, RGCC, RGL1, RGP1, RHBDL2, RHBG, RHCG, RHEB, RHOC, RHPN1, RIBC1, RIMS2,
RIMS3, RIPOR2, RMND5A, RND1, RNF103-CHMP3, RNF138P1, RNF146, RNF167, RNF19B, RNF207, RNF214, RNF215, RNF38, RNF43, RNF5P1, RNU4ATAC, RO60, ROCK2, RORB, RPL15, RPL23AP53, RPL23AP7, RPL23AP82, RPL24, RPL27A,
RPP25, RPP40, RPRD1A, RPRM, RPS10, RPS10-NUDT3, RPS19, RPS27L, RRP7A, RRP7BP, RSPO3, RUNDC3B, RUNX1, RUSC1-AS1, S100A6, SACK1B, SACS, SALL3, SAMD9L, SCAMP2, SCARNA16, SCCPDH, SCGN, SCIN, SCN1B,
SCP2, SCYL2, SCYL3, SDC1, SDHAP1, SDHAP3, SDK1, SEC11A, SEC11C, SEC22C, SEC23B, SEC24B, SELENBP1, SELENOH, SEMA5B, SENP1, SEPTIN7P9, SERF2-C15ORF63, SERTAD4, SERTAD4-AS1, SESTD1, SETD4, SETD7, SETD9, SFI1,
SFRP4, SFT2D1, SGCB, SGMS2, SH2B1, SH3GLB1, SH3TC1, SH3YL1, SHFL, SHH, SHISA4, SHISAL2A, SHOC2, SHROOM2, SHROOM4, SIAH1, SIAH2, SIDT2, SIMC1, SIX4, SLC12A2, SLC16A10, SLC16A13, SLC16A9, SLC18B1,
SLC1A1, SLC22A4, SLC22A5, SLC24A3, SLC25A14, SLC25A33, SLC2A11, SLC2A13, SLC2A14, SLC2A4, SLC34A2, SLC35E2B, SLC35E4, SLC35F5, SLC37A2, SLC38A1, SLC38A3, SLC39A8, SLC41A1, SLC46A2, SLC4A1AP, SLC52A1, SLC68A1, SLC6A4, SLC6A6,
SLC71A2, SLC71A3P, SLC7A3, SLC7A8, SLC9A1, SLC9A2, SLC9A8, SLCO4C1, SLF2, SLFN12L, SLX4IP, SMAD2, SMCHD1, SMG6, SMG7-AS1, SMIM13, SMIM19, SMIM43, SMIM7, SMURF2, SMYD2, SMYD3, SNAP23, SNAP47, SNORA14B,
SNORA21, SNORA48, SNORA63, SNORA64, SNORA78, SNORA7A, SNORA80B, SNORA81, SNORA84, SNORA9, SNORD104, SNORD12, SNORD139, SNORD16, SNORD18A, SNORD25, SNORD38A, SNORD44, SNORD46, SNORD54, SNORD68, SNORD74, SNORD75, SNORD76, SNORD80,
SNORD95, SNRPA, SNRPD2, SNRPD3, SNTB1, SNX10, SNX11, SNX24, SNX25, SNX3, SOBP, SORL1, SOX12, SOX5, SP1, SP110, SP3, SPACA5, SPATA2, SPATA32, SPATA33, SPATA4, SPCS1, SPEN-AS1, SPIN3,
SPMIP4, SPRED1, SPTLC3, SPTSSA, SQOR, SRCAP, SRD5A3, SRSF8, SS18L1, SSH2, SSR4, SSTR1, SSTR2, ST3GAL6, ST6GAL1, ST7, ST7-AS1, ST7L, ST8SIA4, ST8SIA5, ST8SIA6, STAC, STAMBPL1, STARD4, STARD8,
STC2, STEAP4, STIL, STIM1, STK11, STK11IP, STK32C, STKLD1, STON1-GTF2A1L, STPG2, STRIP2, STT3B, STX10, STX8, STXBP5, STXBP6, SULT1A2, SULT1C4, SULT1E1, SUPT16H, SUPT7L, SVEP1, SVIL, SYCP2L, SYNDIG1,
SYNGR2, SYNGR4, SYNM, SYPL1, SYT17, SYT2, SYT9, SYTL2, TAC1, TACR1, TAF3, TAF4, TAF6, TAF9, TAFAZZIN, TAOK1, TARBP1, TARS2, TBC1D1, TBC1D19, TBC1D30, TBC1D9B, TBCK, TBX2, TBXA2R,
TCEA1, TCEAL1, TCP11L1, TEAD4, TECPR1, TENT4B, TENT5D, TEP1, TESMIN, TFAP2C, TFAP2E, TGFB3, TGFBR1, TGIF1, TGOLN2, TGS1, THAP10, THAP7-AS1, THAP8, THBD, THEM4, THOC3, TIGD1, TIGD3, TIMM13,
TIMM17B, TIMM8A, TIMM9, TIPARP-AS1, TJP2, TLE1, TLK2, TLL1, TLR2, TM2D1, TM6SF2, TM7SF2, TMEFF1, TMEM102, TMEM108, TMEM123, TMEM130, TMEM131, TMEM138, TMEM14B, TMEM150C, TMEM158, TMEM167B, TMEM17, TMEM181,
TMEM185B, TMEM186, TMEM192, TMEM201, TMEM221, TMEM240, TMEM248, TMEM25, TMEM45A, TMEM53, TMEM59L, TMEM62, TMEM63A, TMEM63C, TMEM74, TMEM86A, TMEM8B, TMEM91, TMEM98, TMPPE, TMTC2, TMUB2, TNFAIP3, TNFRSF10B, TNFRSF14,
TNFSF13, TNIK, TNK2, TNPO3, TNRC6A, TNRC6B, TOB2P1, TOMM6, TOMM70, TONSL, TOP2B, TOR1AIP1, TOR4A, TP53INP1, TPD52, TPPP, TPRA1, TPRN, TRAF3IP2-AS1, TRAF5, TRAPPC2B, TRAPPC4, TRIM28, TRIM62, TRIM7,
TRMT11, TRNP1, TRPA1, TRPC3, TSGA10, TSHZ2, TSLIG2, TSPYL1, TSPYL3, TSR1, TTBK2, TTC21A, TTC23L, TTC31, TTC32, TTC9, TTLL11, TTLL7, TTLL9, TUBGCP2, TUBGCP6, TUFT1, TVP23B, TWIST1, TXLNA,
TXLNB, TXNDC12, TXNL4B, TYW1, TYW5, UAP1L1, UBAC2, UBC, UBE2H, UBE2Q2, UBE2S, UBE3C, UBLCP1, UBN1, UBN2, UBTF, UBXN2A, UBXN8, UFC1, UGCG, UGT8, ULK1, UNC13A, UNC45A, UNC80,
UNK, UPF2, UPP1, UQCC1, USP34, UST, VAMP4, VAT1L, VPS37C, VPS4A, VSIG2, VWA1, WASH2P, WASHC2A, WASHC2EP, WBP1, WBP4, WDR26, WDR41, WDR45, WDR5B, WDR70, WDR82, WFIKKN2, WHAMMP2,
WIZ, WNT2, WT1-AS, WWC1, WWC2, WWC2-AS2, WWC3, XAF1, XKR6, XKR8, XKR9, XPO6, YAE1, YBX1, YBX3P1, YIPF6, YJU2, YTHDF2, YWHAQ, YY1AP1, ZBBX, ZBTB26, ZBTB37, ZBTB44, ZBTB8B,
ZC3H14, ZCCHC12, ZCCHC14, ZCCHC2, ZCWPW1, ZDBF2, ZDHHC14, ZDHHC21, ZDHHC4, ZEB2-AS1, ZFAND1, ZFAND3, ZFP64, ZFP69, ZFP90, ZFPL1, ZFY, ZFYVE28, ZFYVE9, ZIC3, ZIK1, ZKSCAN4, ZNF134, ZNF177, ZNF2,
ZNF208, ZNF22-AS1, ZNF252P-AS1, ZNF286A, ZNF322, ZNF334, ZNF335, ZNF33B, ZNF354C, ZNF362, ZNF365, ZNF391, ZNF395, ZNF414, ZNF428, ZNF43, ZNF431, ZNF473, ZNF510, ZNF518B, ZNF547, ZNF568, ZNF570, ZNF581, ZNF582,
ZNF587, ZNF592, ZNF628, ZNF629, ZNF630, ZNF652, ZNF658, ZNF664-FAM101A, ZNF664, ZNF687, ZNF688, ZNF69, ZNF702P, ZNF711, ZNF717, ZNF740, ZNF763, ZNF768, ZNF771, ZNF773, ZNF777, ZNF784, ZNF787, ZNF792, ZNF793, ZNF813,
ZNF815P, ZNF829, ZNF84, ZNF853, ZNHIT1, ZNRF2P1, ZSCAN16, ZSWIM6, ZSWIM7, ZXDA, ZYG11A
